Gene list: adh short
Species: Caenorhabditis elegans
Database: WormEnrichr library Pfam Domains 2019
Set type: genes whose proteins contain a domain or belong to a family

Genes (9):
- dhs-16 (3beta-hydroxysteroid dehydrogenase dhs-16)
- dhs-27 (putative oxidoreductase dhs-27)
- dhs-3 (Protein dhs-3)
- dhs-5 (putative oxidoreductase dhs-5)
- let-767 (Very-long-chain 3-oxooacyl-coA reductase let-767)
- stdh-1 (Putative steroid dehydrogenase 1)
- stdh-2 (Putative steroid dehydrogenase 2)
- stdh-3 (Putative steroid dehydrogenase 3)
- stdh-4 (Putative steroid dehydrogenase 4;Steroid dehydrogenase)
